kcnc3
Homo sapiens, Harmonizome dataset GeneRIF Biological Term Annotations

potassium channel, voltage gated Shaw related subfamily C, member 3. The Shaker gene family of Drosophila encodes components of voltage-gated potassium channels and is comprised of four subfamilies. Based on sequence similarity, this gene is similar to one of these subfamilies, namely the Shaw subfamily. The protein encoded by this gene belongs to the delayed rectifier class of channel proteins and is an integral membrane protein that mediates the voltage-dependent potassium ion permeability of excitable membranes. Alternate splicing results in several transcript variants. [provided by RefSeq, Mar 2014] (NCBI Entrez Gene Database, 3748)

Set type: biological term
Association: gene-biological term associations from literature-supported statements describing functions of genes
Measurement: association by literature curation

Genes (2):
BMP2, KCNC3
